Term: neuropathy
Species: Homo sapiens
Database: DISEASES (Jensen lab), experiments channel; confidence from 1 to 5
Description: A nervous system disease that is located in nerves or nerve cells.
Identifier: DOID:870
Synonyms: peripheral neuropathy
Parent terms: is a peripheral nervous system disease
Child terms with annotated genes: mononeuropathy (47); neuritis (47); neuromuscular disease (486); cranial nerve disease (25)
Further genes annotated only to more specific terms: 549

Genes annotated directly: confidence 1, TIGA (16):
APTX CEP72 FAT3 GRID2 HYDIN IL34 MTSS2 NDUFAF6 SCG2 SCN7A SLC9A3 TMEM215 TP53INP1 TPPP VAC14 XIRP2
